Organism: Mus musculus
Source: Enrichr library MGI Mammalian Phenotype Level 4 2024
Set type: genes associated with a phenotype
Resource: http://www.informatics.jax.org/

Genes (25):
Ednra, Tbx1, Eya1, Gdf6, Traf6, Six1, Tfap2a, Foxi3, Fgfr1, Tnfrsf11b, Fgfr3, Nog, Pou3f3, MORC2, Pax8, Gas1, Pou3f4, Prrx1, Emx2, Dlx1, Naglu, Dlx2, Chd7, Gata3, Hoxa2

Set: Abnormal Stapes Morphology MP:0005107
